Organism: Homo sapiens
Source: Enrichr library Rummagene signatures
Set type: gene sets mined from supplementary tables of open-access papers
Resource: https://rummagene.com/

Labelled down (122):
NIBAN2, RBM3, SORBS2, UBA6, TFF3, NADK, PDXDC2P, RNF13, CAPZA1, RHCG, TLE1, ZNF341, RAB5A, ALOX5, APOBEC3D, ZKSCAN4, TRAF4, APOBEC3F, ELF5, CCDC12, HERPUD2, UBE2A, TPP2, NCOA5, NUP210,
BPIFB1, MTERF1, APOBEC3G, BHLHE40, TMEM33, ZNF506, ADIPOR1, PKIB, ISG20L2, RFX5, CARD6, ZNF146, ESD, APOBEC3B, MED13L, DBNDD1, ANK3, SMAD1, SOCS6, VPS18, GABRP, ZKSCAN3, UFM1, SF3B6, ZNF735,
MAPK4, MFSD1, FAM107A, TTC39A, RAB18, TM9SF4, CDK6, PTPN9, GADD45A, FHDC1, SRSF7, MBOAT2, GTF2B, MATR3, PPP3CA, KRT23, ZCWPW1, CD9, RABGAP1L, SLC44A1, B3GNT3, FAM168B, SSB, CDC42SE2, ZNF217,
EPHX3, CNBP, TRAPPC11, VPS26C, SNX9, BTG2, STAT3, MTHFS, SLC39A8, APOBEC3H, ACSL1, UBE2Z, KPNA6, ZNF722, TGFB3, EIF3J, GGCT, TIAM1, SULT2B1, YAP1, ZNF486, ALDH3A2, MTREX, ZBTB1, MAFB,
ZNF679, ATP6V1H, SECTM1, ALDH3B2, DNMT1, TRA2A, PDXDC1, JMJD1C, SLC6A14, RAB12, MYO5B, EPHA2, NEBL, PRRG1, ICMT, ELF3, CD24, AP2B1, MTM1, MYH14, SEPTIN8, TNIP3

Gene set: PMC3307061-onc2011301x21.xls-gene sets-Raouf Bip Vs DifLum Down
Study: PMC3307061
